arthrogryposis multiplex congenita-3
Danio rerio, Alliance of Genome Resources disease annotations

An arthrogryposis multiplex congenita that is characterized by decreased fetal movements, hypotonia, variable skeletal defects, including clubfoot and scoliosis, and delayed motor milestones with difficulty walking and that has material basis in homozygous or compound heterozygous mutation in the SYNE1 gene on chromosome 6q25.

Identifier: DOID:0080979
Synonyms: AMC3; AMCM; arthrogryposis multiplex congenita 3, myogenic type; arthrogryposis multiplex congenita, myogenic type
Parent terms: is a arthrogryposis multiplex congenita
Evidence codes: IEA electronic annotation

Associated genes (2):
- syne1a (spectrin repeat containing, nuclear envelope 1a): implicated via orthology, IEA based on SYNE1 (Hsa)
- syne1b (spectrin repeat containing, nuclear envelope 1b): implicated via orthology, IEA based on SYNE1 (Hsa)
